Organism: Homo sapiens
Source: ChEA3 tissue library, endocrine glands
Content: genes co-expressed with the factor in samples of this tissue

Co-expressed genes (300):
SLC38A9, SRD5A1, UTS2B, STAG1, GADL1, WDR89, SRRD, TACR2, DHX29, ADGRG4, RP11-280O24.3, USP38, DCC, GGTA1P, CYP4F22, CHRM2, CTD-2301A4.1, GCC1, RP11-560G2.2, SMC5, RP11-254B13.4, CTC-512J14.7, CHL1, KCNC2, KYNU,
ZNF584, NUCLEOLINP1, RDH16, TBPL2, ALDH8A1, NFKB1, RP11-606M12.1, RP11-522B15.6, RP11-745A24.2, B9D1, VMAC, C4BPA, RP11-69M1.3, ZNF660, CACNA1G, SCML4, ZDHHC12, SPICE1, FAM204A, GADD45G, TFIP11, MTX1, DUXAP7, OAS1, CD180,
YTHDC2, DCAKD, C4BPB, FZD3, HDAC4, TLR6, FAM174C, SPIDR, RIC3, NPAS3, LYSET, HNRNPA1P40, CD2BP2, CXorf38, ZNF425, KLRG1, SYT9, MRE11, RP11-209A2.1, DPY19L2P2, CACNB4, PITPNA, ZNF90P1, SYDE2, TBC1D27P,
DHRS7B, GRIA3, ZNF18, ICA1L, ZNF492, SAMD15, WASH2P, MSANTD1, MRPL24, P4HA3, GOLGA6L22, SCHIP1, SYTL4, WASL, PPP1R14A, TMPRSS3, ARMH4, HSD17B2, TUBBP1, GPR12, CACNA1F, ZNF519, MYB, PAG1, MTCO1P14,
DNASE1L3, DDHD1, ABCC9, RNASEH2C, ENTREP3, GFRAL, ZNF493, ABI2, IL1RAP, PHKG2, RP11-404O13.4, CTD-2184D3.1, COL21A1, AQR, ATP1B4, GPRIN3, GMEB1, TMEM67, NDUFA8, RRN3P1, KLF4, KIAA2012, THADA, THUMPD1, ZC3H6,
BCAS3, SLC30A10, UBN2, CA14, DNAJC24, MRPS9, RP11-503N18.5, SYT17, PACRGL, MYT1L, GPRASP3, ZNF404, CFAP91, HSD3B7, RP11-10O17.1, RP11-382D8.5, SEC14L3, DECR2, RPL29P19, RIMKLA, RP11-848P1.9, CHEK2, SLC61A1, TRPM8, RP11-386I23.1,
SLC23A3, CCDC167, TAF1, TMEM182, PIGW, RP11-124L9.2, ZNF321P, ZBED5, ELOCP33, GXYLT2, ZNF215, TP53I13, ARSB, MYOZ3, ACTG1P17, ATP7A, EFHC1, CCDC157, DAMA-236L13.20, MRPL14, RP11-475C16.1, NSUN6, NUAK2, NAIP, TRIM34,
CCDC144A, RPS6KB1, STAT1, HFE, SNX13, RALBP1, ERVW-1, ZNF385C, MINDY2, MTREX, ACSS2, ODF2L, ZNF652, COMMD3-BMI1, B3GNT4, AMPD3, DNAJC10, LIG3, TNIP3, CTD-2545G14.7, COMMD3, GOLGA1, DENND3, TNFRSF17, ATRX,
KLHL8, SCAND2P, POGLUT1, RP11-353H3.1, MICOS13, RP1-283E3.4, BAZ2B, WDR19, METTL8, KCTD18, FAM216A, PARP6, MORC3, POLN, DADB-127H9.10, NDUFAF3, MIS12, CORO7, CTD-2062F14.2, RPL23AP82, RP11-134G8.6, CARNMT1, HDHD5, ZNF573, HYLS1,
RP11-425L10.1, SETX, RP11-124D2.7, ALMS1, PTPN3, ZNF135, CCDC85C, SUMF1, EFCAB12, NOPCHAP1, EIF4E2, RP11-317B17.4, STAC2, TMEM115, TASOR2, UTRN, FAM180A, NDUFA3P2, BIRC6, TNRC6B, TEDDM1, GBGT1, B4GALNT2, TIGD1, RTL8C,
ESRP1, HTR1DP1, FLAD1, NEK9, RPSAP75, FRK, RP11-106E7.1, CTD-2553L13.7, ZNF471, MDN1, PHF20, BLTP1, FTO, NDUFB4P6, CPLANE1, WHAMMP3, DMXL1, SARDH, SNX27, RP1-3E10.2, RPL17P17, NALF1, AIG1, UBE2CP1, LYRM7,
UGGT1, ZNF684, VPS13D, DLEU1, AC104058.1, AURKAIP1, YBX1P3, FBXO15, OSBPL6, SHPRH, RP3-370M22.8, SYNE2, RP11-1264N5.1, DGUOK, PCM1, RP11-465B22.3, REL, FAM20B, PPP2R1B, N4BP2, AC124312.1, RP3-388M5.8, SPTLC3, UFD1, GID4

Transcription factor: ZNF780A (zinc finger protein 780A)
